FOXN2 (forkhead box N2)
Homo sapiens, ChEA3, GTEx co-expression library

Content: the 300 genes whose expression follows the factor's most closely across GTEx samples

Co-expressed genes (300):
RNF130, APAF1, NSL1, ACER3, AGTPBP1, MOSPD2, RAB33B, EVI2A, ANP32A, ZBTB34, RASSF2, RNF13, LIN7A, PREX1, DCP2, IFNAR2, PAK2, ST8SIA4, PTEN, CREB5, POC1B, DLEU2, RAB8B, SCLT1, TMEM260,
IL16, MARCHF1, CARD8-AS1, CYRIB, CSGALNACT2, SFT2D1, KLLN, STXBP3, SPTLC2, WIPF1, ZNF230, TLR6, SORL1, GIMAP2, SRGN, ATG4C, SLC25A40, GPR65, HYCC2, STAG2, RBM22, LAT2, SPAST, TMEM169, RP2,
TLR4, GCA, MSL3, PLXNC1, CD53, LYN, UBR5-DT, LINC01410, VCPIP1, ARPC5, CYB5R4, CRLF3, TASL, TLR1, CXorf38, RGS18, GRB2, SDCBP, PTPRC, CGAS, ZNF407-AS1, ADAM10, TPK1, DISC1, SAMSN1,
EVI2B, IRAK3, STK17B, CNEP1R1, ZBTB14, ARHGAP15, TMEM170B, ZNF281, APBB1IP, PXK, UBXN2B, STX7, PTPN22, KBTBD7, MEGF9, LY96, DCK, PIK3CG, RINL, ZNF799, FLT3, LCP1, FLI1, LAPTM5, CSF2RB,
TLR8, ARL11, ZNF484, DOK1, STK4, IFNAR1, KIAA0825, ARHGEF2, ACTR2, CARD8, FGR, CSF2RA, ZNF267, TNFSF13B, SPRY3, FCGR2A, SKAP2, VIM-AS1, NINJ2, CEP170, BID, NIN, ACAP2, WASHC4, CERKL,
PIK3CD, BTK, ATG12, IL17RA, RGS19, RAPGEF6, GMFG, IRF2, FYB1, TMCC3, BEST1, STX11, NAIP, CTBS, GPR141, SP110, SLC22A15, METTL4, AGFG1, CR1, FPR2, IFNGR1, P2RY13, GAPT, SH3KBP1,
ST3GAL2, SNX20, GNG10, LSM6, HCG27, AQP9, BST1, NMI, IL18RAP, LINC00528, IGSF6, ARID4A, PIP4P2, CLEC4D, ITGAM, MICB, TRIQK, GIT2, ALOX5, COTL1, ARHGDIB, ZNF429, DENND5A, STK10, PAG1,
PYGL, C16orf54, MILR1, ZEB2, SASH3, NPL, GPATCH11, LY86, PGS1, NCF2, SIRPB2, ST20, NLRC4, NHSL2, SPOPL, CLEC4A, RIPOR2, TCEANC, SLA, LILRA6, VHL, CKLF, ADGRE2, SNX6, PIK3AP1,
DOK3, SIGLEC9, TBXAS1, LYST, BIN2, PTENP1, IL18R1, IFIT5, CDKN1B, MIR3667HG, VAV1, PIK3R5, RAB33A, ING3, VNN2, RAC2, NRROS, QTMAN, IL10RB, SLC31A2, NSUN3, CELF2, DDX60L, ZNF708, FAM13A-AS1,
C1orf162, RNF125, PTAFR, INIP, ZNF611, ASB7, FBXL5, HCLS1, CCR1, CAP1, CD86, CREB1, GPR132, SLC22A4, CORO1A, CYBB, RASGRP4, MNDA, GNAI2, TLR9, TIPE2, DOCK2, CBL, THEMIS2, TM6SF1,
KCNJ2, CD300LF, APOBEC3A, ARPC1B, MX2, WDFY3, FERMT3, KCNH7, NLRP12, ST6GALNAC3, CLEC7A, ABTB1, MCTP1, ZNF674, TYW5, TLR2, VAMP7, RAB39A, CLEC4E, AP5B1, CLEC6A, HCK, ZNF490, S100Z, ZNF222,
C19orf38, NRBF2, DCLRE1B, IKZF1, PICALM, C5AR2, SLC12A9, NCF1C, ARL8A, NCF4, PIP4K2A, TMC6, ARRB2, DOCK10, PSMB8-AS1, SMAP2, CEACAM21, ZSCAN32, ITGB2, CYBC1, ZSCAN16, BMX, ZEB2-AS1, PLEK, SLC35A5
